Organism: Homo sapiens
Source: Gene Ontology annotations
Aspect: molecular function
Evidence codes: IDA direct assay; IEA electronic annotation; NAS non-traceable author statement

Genes annotated directly (3):
- INPP5B (inositol polyphosphate-5-phosphatase B): enables, IEA
- MINPP1 (multiple inositol-polyphosphate phosphatase 1): enables, NAS PMID:9923613; IEA
- OCRL (OCRL inositol polyphosphate-5-phosphatase): enables, NAS PMID:1321346; IDA PMID:25869668; IEA

Further genes annotated to more specific terms (17):
- BPNT1 (3'(2'), 5'-bisphosphate nucleotidase 1)
- IMPA1 (inositol monophosphatase 1)
- IMPA2 (inositol monophosphatase 2)
- INPP1 (inositol polyphosphate-1-phosphatase)
- INPP4A (inositol polyphosphate-4-phosphatase type I A)
- INPP4B (inositol polyphosphate-4-phosphatase type II B)
- INPP5A (inositol polyphosphate-5-phosphatase A)
- INPP5D (inositol polyphosphate-5-phosphatase D)
- INPP5E (inositol polyphosphate-5-phosphatase E)
- INPP5F (inositol polyphosphate-5-phosphatase F)
- INPP5J (inositol polyphosphate-5-phosphatase J)
- INPP5K (inositol polyphosphate-5-phosphatase K)
- INPPL1
- MTMR7 (myotubularin related protein 7)
- PTEN (phosphatase and tensin homolog)
- SYNJ1 (synaptojanin 1)
- SYNJ2 (synaptojanin 2)

GO term: inositol phosphate phosphatase activity
Catalysis of the reaction: inositol phosphate(n) + H2O = inositol phosphate(n-1) + phosphate. This reaction is the removal of a phosphate group from an inositol phosphate.
Identifier: GO:0052745
Parent terms: is a phosphatase activity
Child terms with annotated genes: inositol hexakisphosphate phosphatase activity (1); inositol bisphosphate phosphatase activity (7); inositol trisphosphate phosphatase activity (14); inositol tetrakisphosphate phosphatase activity (10); inositol pentakisphosphate phosphatase activity (2); inositol monophosphate phosphatase activity (3)
